# glucose-6-phosphate isomerase activity

Organism: Arabidopsis thaliana
Source: Gene Ontology annotations
Aspect: molecular function
Evidence codes: IBA biological aspect of ancestor; IDA direct assay; IEA electronic annotation; ISS sequence or structural similarity

Catalysis of the reaction: alpha-D-glucose 6-phosphate = beta-D-fructose 6-phosphate.

Genes annotated directly (2):
- PGI1 (phosphoglucose isomerase 1): enables, IEA; IBA; ISS PMID:10806248
- AT5G42740 (Sugar isomerase (SIS) family protein): enables, IDA PMID:36271861; IEA; IBA

Identifier: GO:0004347
Parent terms: is a intramolecular oxidoreductase activity, interconverting aldoses and ketoses
